Gene set: calcinosis
Species: Homo sapiens
Database: Harmonizome dataset GeneRIF Biological Term Annotations
Description: A calcium metabolism disease that is the result of the formation of calcium deposits in any soft tissue. (Human Disease Ontology, DOID_182)
Set type: biological term
Association: gene-biological term associations from literature-supported statements describing functions of genes
Measurement: association by literature curation

Genes (10):
CASR DKK1 EXOSC10 FGF23 GALNT3 GATA3 MPO SAMD9 SLC20A2 TNNI1
